# EZH2 (enhancer of zeste 2 polycomb repressive complex 2 subunit) (part 3 of 9)

Organism: Homo sapiens
Source: GTRD 20.06
Method: at least one ChIP-seq meta-cluster of the factor in the promoter, -1000 to +100 bp from the transcription start site

Bound genes, continued:
ENSG00000274547, CNOT1, GP2, CFHR5, NOL9, DNAH10, AVL9, NRN1, ENSG00000174840, FMN1, UCP1, ENSG00000227986, C2CD4C, LINC02831, HOXD8, TMEM44, KCNK9, ENSG00000233850, ENSG00000230343, APBA1, AC022509.4, AC010504.1, ZKSCAN7, FAR2P2, LOC124905176,
HEMK2, ENSG00000272677, FBN3, TBKBP1, HNRNPLL, CRYBG3, MPC2, NEK11, METTL17, MCMDC2, OR2D2, HRH1, TEX101, AL512649.2, DHX40, PSME4, COPB2, LRRC74A, LINC01555, HAUS3, TM4SF1, MOV10, AL138767.1, COL3A1, ENSG00000258465,
LMX1A, SLC7A6OS, AC007349.2, ENSG00000235121, ENSG00000225943, LINC00452, SH3YL1, FOXJ3, POLB, SP140, ENSG00000233243, TBC1D1, VWA2, SNAP91, LINC01331, PAX8-AS1, TATDN1, NGEF, RNU1-153P, ABCG2, ENSG00000280368, ERLIN2, COQ5, DDTP1, MAP3K5,
RN7SL687P, PPP3R2, DNAH2, TRIP13, RPS18P5, ENSG00000241022, GPAT4, AC087752.3, ENSG00000283162, RPS28, STARD5, RAE1, USP6NL, MTG1, ATP10D, ACD, GNL1, LINC02731, CHPF2, ENSG00000256594, MLX, WDR49, AC104985.2, MYO3A, KCNJ6,
MIR4673, TDH, SLC15A2, C1QTNF7-AS1, GRIA4, ENSG00000225984, IDH1, LRP1B, FBXO25, ENSG00000227416, MIR585, RALGDS, RN7SL600P, AL031733.2, PPARG, HEG1, NOS1, TNPO3, SH3GL2, TMEM233, ENSG00000269552, SERPINB9, NR0B2, NKAIN2, TRNT1,
Y_RNA, PROSER3, RNVU1-31, WWP1-AS1, ENAM, TXNRD3NB, ENSG00000248249, GAS1, ACAD9, DYRK1B, LTK, SMIM2-AS1, SLC8B1, POR, RPL7AP11, KCNJ10, ZNF84-DT, HACD4, FAM135A-AS1, ZHX1, ERLNC1, ENSG00000256377, FMO2, ENSG00000236323, ACBD4,
AL357140.2, ENSG00000280219, MC3R, FXYD5, NCAPG, SLC66A3, GNB4, AL157904.1, ENSG00000254774, AC009097.2, C11orf40, NME2, SLC22A3, RNF227, ENSG00000280233, ENSG00000261485, AOC4P, WRAP73, KRT31, AC099398.1, MYO10, AL132642.1, STIMATE-MUSTN1, SEC13, ENSG00000250666,
KIF3C, AP003071.4, ENSG00000249237, ENSG00000237951, LOC100130137, PLAGL1, DGKZ, SPATA31F3, HECW1, HEPN1, ENSG00000175841, AC073263.2, AC110285.5, FAIM, INO80B-WBP1, SIMC1, AP3D1, ENSG00000245904, ENSG00000249098, LINC01738, SEPTIN4, C1QTNF9, ENSG00000274760, ENSG00000283273, RNU7-143P,
LINC02982, LAG3, DLGAP5, NDUFA2, DHX36, ENSG00000255568, CFAP95-DT, TXNL4B, ENSG00000254638, ING1, PLIN2, YIPF1, MB21D2, DCLK2, AC000035.1, MIR153-1, HEATR5A, SCGB1A1, AC005391.1, NRBF2, ENSG00000250619, FZD3, LONRF1, HSD17B3, AP000345.2,
CEP83, LINC00304, ENSG00000276141, AC117383.1, CEBPA, ETNPPL, ASIP, AL451067.1, MID1, PLEKHM3, ENSG00000253348, PPM1B, RNF225, PTPRG, MIR4535, MTCO2P6, FN3K, AL513542.1, CLSTN3, SPTBN1, SNORA75B, LOXL2, TAF9, TMEM63A, ENSG00000259848,
KCNN2, GAPDHP54, FAR1, ACKR1, ENSG00000274114, TTC41P, OR2J2, ENSG00000275630, SLC30A8, SLC39A7, NDRG1, GNAT2, CCDC137, KRT18P25, AC093585.1, ENSG00000237786, SYTL1, HUNK, RN7SL741P, LRRC8B, AL359258.2, ARL6IP5, LOC124900886, CLUHP5, IGHD1-1,
AC121757.1, ENSG00000229820, PAQR9, EPB41L4A-DT, PNMA6F, MTATP6P23, AMACR, CHIC2, DCDC2C, MIR124-2, ENSG00000237494, MAP3K6, SERPINA4, HMGB1P13, AZI2, ENSG00000267299, ELOVL5, RRAS2, MYL5, ENSG00000267121, SLC1A2-AS1, C6orf52, AC009126.1, ENSG00000238085, SLC1A7,
FOXA3, DICER1, ENSG00000282199, RACGAP1, VIPR2, IYD, ENSG00000262681, FNDC3A, FAM124B, MTND6P8, KCNA1, ENSG00000280405, FAM135B, IGSF11, RAB28, ENSG00000214900, KLHL8, AC131212.1, AC005823.2, FGFR1, KCNG4, CCDC97, PLSCR2, RIC1, ISY1-RAB43,
ENSG00000273007, TGM3, FDXACB1, GIRGL, COL11A2P1, FGD5, ENSG00000260170, WDR46, MIR3686, MLLT10, ENSG00000267408, ENSG00000267140, LINC-PINT, CSK, ENSG00000228590, TMEM183AP2, ADAMTS8, PACRG-AS1, FBXL2, ENSG00000227710, ONECUT1, ENSG00000197099, ENSG00000229030, MYO7A, MGAT2,
C22orf46P, TMEM65, SCARA3, MIR548AQ, CISD2, ENSG00000268034, MEI1, EEF1GP4, CCL3-AS1, AC007879.3, LINC00592, ENSG00000253669, LOC124900542, ASIC2, INSIG1-DT, TCAF1, ZNF169, OR7A5, TMEM238L, TTC39A, ATP1A3, ENSG00000236121, MOCS3, PLLP, LOC100421400,
ENSG00000223669, DSG1-AS1, RN7SKP254, RPL37A, ENSG00000196295, IRGM, TRAV22, EFNB2, ENSG00000228776, ENSG00000236932, CACNG1, IQUB, ENSG00000226945, AL161772.1, MT1HL1, ENSG00000237042, PHLDA1-AS1, COLGALT2, ENSG00000279096, TMEM179, PCSK1, PFKM, UBR5, COG2, NKTR,
ENSG00000277542, LRRC45, RBM44, MEX3B, TMEM67, MIR7160, AC008551.1, TTYH2, ABRAXAS1P1, MIR1260A, RHOV, ENSG00000229836, TTC23L-AS1, UAP1L1, NOVA2, AKAP9, LINC02230, YPEL3, ENSG00000226944, COPS3, ENSG00000229596, SNTB1, ENSG00000228700, STAG3L5P, LOC100422639,
ENSG00000271629, RPSAP52, C1orf50-AS1, SLC22A12, RN7SL169P, SLC6A12-AS1, RNU1-8P, MAZ, OR4G1P, JAM3, ZNF473, ENSG00000230958, MZT2B, ENSG00000279708, MAMDC2, AL450003.1, SNORD72, NOS1AP, RN7SL72P, SDK2, GPR158, ENSG00000276784, TMEM74, CDC45, ENSG00000255518,
PLPP4, POLR3GL, ENSG00000273596, ENSG00000186369, ENSG00000200570, LOC652549, KCNJ15, KRTCAP3, GRM5P1, EPSTI1, AC103726.1, SUV39H2, SDHAF2, MYCT1, AC009133.4, RNU7-185P, LOC124902081, AC007993.2, LINC02576, CYLD, DPP7, ENSG00000227406, ENSG00000271173, ENSG00000182921, POPDC3,
AL663074.1, WDR54, RNU6-139P, RNVU1-27, PLGRKT, H3P7, NDUFA9, ENSG00000183122, CAPN1-AS1, KRT16, APCDD1L, ENSG00000278572, ENSG00000223804, RABGEF1, PLPP2, RHBDF1P1, ENSG00000236861, ENSG00000252136, RPS27P18, ENSG00000277826, AC012070.1, RAB3IP, MIR130AHG, AL121790.2, USO1,
NDRG4, ENSG00000267147, RNU1-123P, SIRT4, MIR3150BHG, RNVU1-19, ZNF638, ENSG00000200243, CDH4-AS2, USP21P2, AF127577.3, CRIM1, MUCL1, AC019131.2, LINC00917, OLIG1, SHROOM1, ENSG00000251680, AC009971.1, BDP1, ENSG00000224662, SCN10A, U6, RNU6-1131P, DOK7,
TARBP2, B4GALT4, AC003685.1, AC008525.2, AP1G1, AGA-DT, PDE11A, AC019349.1, THAP9, DRC8, RPL9, CUX2, AC110285.4, GPR155, ENSG00000256721, IRF4, PRDM4, TMEM51-AS1, FBXO28, KRT79, COX7A2L, GPR176, GNG8, LINC02839, PSMD1,
KLHL5, LOC101926964, DZIP1, ENSG00000251435, NDUFB1P2, STBD1P1, GABARAPL1, TLR12P, ENSG00000260908, CACNA2D3, AC004828.1, AP000697.1, AC243830.2, TMEM176B, GARIN3, SBNO2, ENSG00000240459, ENSG00000234261, ENSG00000224786, PAX9, ENSG00000249330, AC022784.6, CLP1, MIR3591, GIN1,
AC020718.1, DPYSL3, CABIN1, ANKS3, OR52B4, TMEM165, ENSG00000251161, TRAV18, MED13L, MTCYBP13, AC096772.1, AC015722.1, FBXO41, LINC01503, NRCAM, CTDSPL, MIR298, RN7SL447P, FAM107B, TEDC1, LOC101928266, PACRG, ENSG00000219992, PLEKHA8, SNTB2,
LINC01840, ENSG00000267905, REEP1, AC012363.2, CNOT10, RPS27P5, AC108051.1, TRIM28, SNORD53, AC135507.1, ATP2A1, AC021242.3, AP005264.1, AC104836.1, HBM, RN7SL223P, AL023803.3, LOC124900563, ENSG00000270299, TRAV41, GIMAP5, MIR520G, LOC100419739, SYPL2, FAT4,
MT1A, ENSG00000238164, MKLN1, SLK, MAB21L4, PRR30, LETM2, MIR548AG2, IVNS1ABP, SLC17A2, NDUFB8, STIM2-AS1, AL137798.1, GAB1, LOC124906346, DLG4, LOC124900242, ENSG00000224425, WDR25, SKIC2, PIK3R5-DT, ENSG00000231441, ENSG00000270584, MIR4708, PRRT3-AS1,
ZSCAN25, EIF4B, ENSG00000273062, ACP1, ENSG00000257818, LINC01215, SCN3A, CFH, TMTC2, AL137224.1, AC021016.3, RPSAP65, MARS1, ENSG00000271180, TMEM198, DCAF13, AFF3, NR2C1, AC007389.5, ATP5PF, HSPD1, ATP6V0C, SOX5, LINC02504, ENSG00000249176,
GDF9, ENSG00000250182, FBXL8, AC026585.1, AC246680.1, COL4A6, RN7SL525P, PKN2-AS1, ENSG00000279480, LINC02126, IARS1, SNORD66, ENSG00000271340, SPATS2, CREB3L2-AS1, ZNF324B, IGFBP7, PEX11A, ZNF285DP, AC009065.1, ENSG00000244286, HOXB-AS1, ENSG00000233183, RNU6-406P, KIF26A,
RARB, PNPLA7, ST6GAL2, NLRP13, TSLIG3C, CABP7-DT, OR9A1P, RN7SL496P, RN7SKP18, CYTH4, MKLN1-AS, ZNF324, DET1, ARID3C, CFAP44, NABP1, ROBO3, MYRF-AS1, ACOT11, RPS6KA6, NCAM1-AS2, TRIM67-AS1, RN7SL125P, GLIS2-AS1, ENSG00000229294,
RIMS4, KRTAP2-4, LINC02131, ASB13, TNK1, ZNF343, HLA-V, TRBV30, ENSG00000232298, PRG4, SCN9A, TBX20, AGPAT2, GALNT1, SARM1, ENSG00000254789, TRPC6P5, ENSG00000213690, ANLN, TFPI, SNORD19, SLC22A15, AC009955.4, RNU6-699P, ENSG00000235501,
FAM171B, LINC01777, ENSG00000237804, RGPD8, ENSG00000271181, AC006157.1, DCUN1D4, ENSG00000235101, LOC100133137, ATXN10, AC093689.1, CA12, RNU4-1, ENSG00000270889, HNRNPL, BCL2L2-PABPN1, MIR4457, ENSG00000242770, KDM2A, AJ239322.2, KCNN3, PTBP3, ENSG00000278026, ENSG00000253631, MCL1,
ENSG00000273567, LOC124904546, ENSG00000223890, ZIC3, NCBP3, DTNA-AS1, C18orf54, CCNC, FOXN1, LOC105374971, RABL3, MCIDAS, SEC14L2, TIMP2, MIR193BHG, ENSG00000233396, CNOT9, FANCD2OS, DGAT2-DT, NLRP11, AC034229.1, ENSG00000225851, DHH-AS1, ENSG00000267317, MST1L,
NARS1, SNORA1, SLC25A27, RNA5SP131, ENSG00000279153, FA2H, MTX2, USP46, AMHR2, PROP1, MIR4780, HMGB4, LCE1E, ENSG00000226472, CDHR5, PRKCQ-AS1, FAM124A, OR1D2, CRYGD, AL109811.4, ENSG00000255292, ERCC8, TRBJ2-5, BX072579.2, ENSG00000279255,
FBXO8, AC124893.1, MYEOV, OR2AP1, ENSG00000230035, USP38, ENSG00000223429, RESF1, RPL27P9, ENSG00000242529, DENND3, GGPS1, COL11A2, CRHR2, AL590490.1, ZNF391, PFKP, TRIM21, GCK, ENSG00000238165, METRN, MIR3143, PRSS57, PCSK9, ENSG00000259084,
NR5A1, TRAIP, PPP2R2B, ENSG00000225293, TOP1MT, NOP56P2, RPL5P8, ENSG00000259608, SLC7A2, RGMB, COMMD8, TPTE2, MGAT3, ENSG00000228191, AC092142.2, AC010247.2, PGBD5, ITPR3, RPH3AL, NSL1, SV2C, CLNS1AP1, AC073062.1, ZKSCAN2, AARS2,
QNG1, H3C7, ENSG00000105889, TRMT1, ENSG00000280132, LINC01305, BCO2, ENSG00000243280, TSEN15, ENSG00000229204, ENSG00000230994, CNTNAP5, LINC02951, PABIR1, RPL12, GCGR, METTL8, MARCHF6, DYNLT1, HSP90AA6P, PNP, ZNF155, ENSG00000245958, NOTCH3, CHMP1AP1,
LOC101927259, SNX9-AS1, RNU1-20P, RASL11A, SLC6A5, DDX39A, RNU6-777P, SNORD12C, PDLIM1, WDR27, ZEB2P1, LOC105371508, ARLN, ZNF165, RNU2-70P, FHL1, AC096745.2, TINCR, P4HB, RNU4-55P, SP1, PYCR1, OXLD1, ENSG00000243799, ENSG00000236731,
MRPL50P1, EIF2AK3-DT, ZFAND1, HSPA1A, ENSG00000231625, AC010336.1, GALNT14, GPAT3, INPP5A, STX8, DIO2, HOXD11, GJC3, CDC23, TACC2, KLHDC8B, ATL1, SOX1, DDX46, MBTPS1, DUX4L26, PTK7, LINC01201, MS4A1, ENSG00000230457,
PMEPA1, SNORD112, PHLDA1, LOC112268136, TRAV19, MIR15B, COQ4, RN7SL120P, IGLL1, ANKMY1, APOC1, SPICP5, GABRR1, KLHL18, ILDR1, AL359979.1, TRIP10, LINC01102, CD1C, ENSG00000279572, CYFIP1, ENSG00000268230, ALDH3A1, SELENOOLP, ENSG00000251182,
ERRFI1, AC125494.1, LINC01210, TRADD, ENSG00000169093, ANXA4, ZNF7, CFAP44-AS1, RCAN2-DT, ADH5P3, DCBLD1, AC008040.5, SYNRG, HACD2, AL031687.1, AC139887.4, AC022201.2, VANGL1, MICU2, ENSG00000240040, AL136987.1, TRPC1, METTL5P3, TMEM69, ARHGEF28,
RN7SL680P, RPLP1, OBSCN, H2AZ2-DT, RN7SL861P, AC108463.3, MIR503, FGF12-AS3, GNB3, AC118754.2, ENSG00000264920, ICAM4, ADCY6-DT, ENSG00000228551, WTAPP1, PITPNM2, NPL, GPR17, RNU6-571P, ENSG00000267036, H3P3, ENSG00000103200, CXCL10, AP001970.1, SPAG4,
SRGAP2C, ENSG00000273736, LINC03126, PRDM6, CDK7, ASAH2B, ENSG00000213673, LOC100506474, MIR148A, SEPTIN9-DT, SON, ITGB3BP, INTS6P1, ENSG00000258611, FBXO21, TRIM55, FAR2P1, RNU6-1038P, AIDA, COX6CP5, CALY, CHUK, TAF8, GRP, CES5A,
LINC01665, SRSF11, ADCY10, IL18RAP, FTCD, RNU6-165P, AC002056.2, AL359232.1, H2BC5, RPL23AP3, SMPDL3B, TCF7, MIR3621, ARHGAP36, HP, DUX4L37, UBE2F, TRBJ2-7, NCAPG2, ATRNL1, TMEM100, AHCYL2, TMEM87B, Z82214.1, SERPINA5,
ENSG00000251450, KRT72, CCDC88C, MIR3926-2, PSMD6-AS1, MIR4753, AC087623.1, AL159169.3, EPCIP-AS1, TP53AIP1, SNRNP70, ENSG00000225762, IER5, LAMB1, LINC01816, MC5R, CEP350, XKR7, LHX3, AL163953.1, MIR4677, AP001021.2, MIR181D, ENSG00000262880, AL356055.1,
BOLL, TGM7, PCMTD2, AL121985.1, ENSG00000253582, AC099786.1, DPH6, E2F3, LOC100128833, VRTN, ENSG00000250039, AC090572.3, AL355994.3, ENSG00000230080, AFG2A, EEF1DP8, TLCD3A, SLC25A35, DYNC1LI1, LOC101928014, AC087280.2, MT1G, CYP39A1, ENSG00000261886, ENSG00000280417,
ENSG00000172746, PPIL3, ENSG00000261326, FMO5, ENSG00000283196, PNPT1, SMIM20, AL161909.2, RNA5SP328, AL358473.1, MAPK12, RNU6-1066P, ETV3L, WDR13, RFPL2, ENSG00000227201, ACTG1, RNU6-1029P, BCL2L11, RAD21-AS1, BCL2L12, LOC112267969, ST6GALNAC6, SLC25A46, OR51B5,
ATCAY, PPP1R8, AL137024.1, H3P17, LCN1, CDH20, MPP3, SCAF8, MET, NT5C2, AL163974.1, B4GALNT2, IGHA1, SARDH, ZNF793, ENSG00000249744, HORMAD2, LINC01537, DGAT1, CLEC2B, ENSG00000277112, PURPL, RN7SL294P, ENSG00000229911, TMC4,
ENSG00000269787, SRD5A3-AS1, TXN2, TBPL1, SELENOK, PMS2CL, RNU6-13P, ENSG00000213073, ENSG00000276722, HUS1, AC009531.1, BRD7P1, DEAF1, CTDNEP1, ENSG00000219163, PKP4, ATP11B, PNLIPRP2, ENSG00000248050, SOWAHC, BOLA3, AC092435.1, LHX8, GPR143, GRIFIN,
PAPLN, ENSG00000253217, NRG1-IT1, KDM8, LOC124905267, ZNF536, CDC42EP4, RNU4-63P, DNAJC6, MIR4787, TAGAP, LINC01145, HEIH, ENSG00000277859, KRTAP20-4, ENSG00000219433, TUBA8, TUT4, ITGA2-AS1, AC103808.1, HEATR5A-DT, OPCML-IT1, GPC1-AS1, AP000254.2, GNAI1,
ARRDC2, STX16-NPEPL1, LINC01668, DDN-AS1, FAP, CEP152, GAS2L1P2, TRMT1L, NR1I2, ENSG00000271385, CFAP119, LOC124900540, DCST2, CACNG6, ENSG00000236382, HRK, CCDC157, MS4A3, WARS2-AS1, AL392183.1, RPL36A-HNRNPH2, ISL2, GAPDHP57, GOLM1, TANAR,
PDE4D, HEXD, FOXQ1, ENSG00000206702, ZNF542P, UBE2Q2, HMGN2, RPL10P6, POU2F2, AC092687.1, ELL2, PXMP2, ENSG00000255146, ENSG00000228624, ENSG00000255983, RBM47, HAMP, CCDC7, ZBTB18, MAP4, MIR4269, SLC30A6, RNF212, COL25A1, ARID5B,
ENSG00000283619, LYPD3, ENSG00000253242, MIR1911, ENSG00000230331, ENSG00000251436, LOC100419685, NEUROD2, LOC100130714, MED12L, LARP7, CLIP4, NLRP6, PRR18, RPS26, GTF2E1, AL121759.2, ROR2, ENSG00000254447, ARHGEF16, RPL34P27, LOC100419932, HOXA10, AC090948.3, NT5DC2,
AC008760.2, SEC24D, ARHGEF25, ENSG00000253590, ITM2C, TMEM183A, AC012213.2, POLR3H, AC004233.2, SPMIP7, TRAV1-1, RNU6-386P, FNIP2, ENSG00000276992, KIAA0825, AC087289.2, TEAD2, NUTF2P5, AL138966.2, SMIM32, CD44, AL157400.5, RSU1, ALDH2, AC134312.6,
RPL32P14, TNRC18, HTR2C, C17orf47, SLC71A3P, SLC37A2, ENSG00000259953, CSTPP1, PROK2, KCNQ1, RNU6ATAC21P, EPHB1, ZNF813, EPS8L3, CLHC1, ENSG00000258380, OR6C4, FEV, RPL6, PELO-AS1, UNC79, CFAP20DC, ZNF670-ZNF695, AL355526.1, PLCB2,
UBA3, ENSG00000264538, GTF2B, FAR2, ENSG00000244213, CLDND2, MED28P3, ENSG00000235079, CCAR2, AL049612.1, ENSG00000269069, SLC7A6, MAP3K4-AS1, ENSG00000223723, AC005332.4, KAZALD1-DT, RNU1-45P, LOC124904686, GALK1, ENSG00000227088, RAB26, NUCKS1P1, RNA5SP101, ENSG00000250692, ENSG00000283202,
LOC124906209, SCT, ENSG00000225446, AL162424.1, SPATS2L, AC022784.2, ENSG00000279586, ENSG00000234761, NANOS3, ENSG00000240006, AC104472.1, PRKAB1-AS1, AL021408.1, KCNC4-DT, RUNDC3B, SFTA3, RASGRP2, NEO1, DBNL, FZD8, ST8SIA5-DT, AC112176.1, ENSG00000279393, LINC01826, SECISBP2L,
ENSG00000267142, ANKRD20A5P, PUM2, KRTAP3-1, MINDY1, TMEM229A, TTPA, G6PC2, KIF23-AS1, AC111198.1, GNG11, ENSG00000214405, LINC02449, NDUFB2P1, RNU6-939P, IRAK2, RPL17P5, ENSG00000280046, GLYATL1, ENSG00000248235, HSBP1L1, RNU1-47P, NDUFS6, EXTL2, ZFP42,
PLPPR5, AC211433.2, TACC1, ATXN7L3B, PIWIL4, DKKL1, ENSG00000245330, ENSG00000233246, ENSG00000283625, APH1B, AC024909.1, SLC9B2, ENSG00000248796, MCUR1-AS1, TRGV5P, RN7SL260P, CFAP298-TCP10L, BTBD2, FBLN7, SDK1-AS1, GNMT, MARCHF3, RASSF2, ETNK2, LOC107984399,
GAB4, UBXN6, INSIG2, RNU6-1150P, ENSG00000279160, STRADA, ENSG00000144158, MCM2, SRD5A1, AC016907.2, ZNF804A, CFDP1, AC079336.4, CELF3, LOC646870, BLMH, ENSG00000258732, AC090340.1, KCNQ4, ENSG00000237525, LRRC4B, FAM86EP, RHOQ, ENSG00000224850, ACACB,
MYO1D, FAM222B, PGBD3P2, PRR7, ENSG00000226554, BRMS1L, LINC01940, RN7SL869P, USP7, ARPC4, RAF1, RAB29, AC104996.1, QSOX1, MTIF2, PFKFB4, AC091045.1, AC108063.1, TRIM29, MTND2P18, AP001046.1, UBXN10, MRPL21, ENSG00000224692, SLC7A10,
AL157413.1, BRINP1, ENSG00000259285, BRD3, LINC01053, LINC00506, RHEB, ENSG00000254215, LBR, LINC02356, MIR219B, ENSG00000225603, RPL19P1, TNMD, MIR6127, TARID, MARVELD2, PRX, H2BC12, USP32, RTN4RL2, ENSG00000231856, TIFA, RNU7-48P, PRPSAP2,
IGFBP4, MCFD2, AC008413.2, SLC38A10, LMO2, PYGO1, LOC100129573, MROH1, CAMKV, ENSG00000204003, LINC01029, AC008852.1, KCNK1, LINC02325, ENSG00000236792, FAM27B, MIR7156, RNU6-1227P, AC015911.5, LINC01483, SEC61A1, OR7E103P, AC040977.1, OVOL1-AS1, TRIM43,
AC008443.3, NOL8P1, RNA5SP206, ENSG00000235083, MRGPRF, AL359962.2, HELQ, STK3, ENOPH1, PER1, GXYLT1P5, RASAL1, ENSG00000268758, ATP11C, LOC124900481, ID1, ENSG00000182057, XPOTP1, CHIA, ENSG00000279063, S1PR1, ZFP91, ENSG00000261304, CCDC175, MRPL16,
C1orf198, ENSG00000263684, ENSG00000260018, AL121970.1, ENSG00000216364, ENSG00000269961, KRT19, ENSG00000238268, AC243960.1, AL160313.1, LINC03103, KRTAP4-1, CISTR, BAIAP3, CD99, AC012557.2, ILDR2, POU6F2-AS1, GRIN2D, LOC105371993, NEURL3, AJ003147.2, LRP5L, PTPN20, SPOCK1,
RNA5SP22, WBP2NL, IQCH, ACTB, ENSG00000186493, OSGIN2, CLCA3P, RNU1-133P, P4HA2, AC020656.1, ISLR, MAP2K6, SSBP1, ENSG00000253874, AC067817.2, LDLRAD1, UGCG, KLF2-DT, TRAPPC8, APLN, TMOD2, LINC01806, COL6A1, KCNS1, USP9X,
MOB1B, POLR1A, LIMD2, SHISA9, ENSG00000267145, GALNT8, LINC01386, A1CF, LZTS1, ABCC13, PYGB, PRDX6-AS1, SPTLC1P4, ALDH18A1, ENSG00000238094, GSK3A, LINC02783, AC068205.2, CARNS1, GZMOP, HRG, COPG2, ENSG00000260848, GPM6A, RAB37,
RDH13, AKNAD1, TP53TG1, ENSG00000241295, ENSG00000277764, RNU2-71P, LINC01399, MIR577, PGLS, CCDC39-AS1, RNU6-1195P, NR2F2-AS1, GNB1-DT, Vault-3, ENSG00000276755, UQCRH, DSTN, AGPAT5, LMAN1L, DOCK3, CSNK2A2, RPS21P5, ENSG00000231392, NEGR1-IT1, ENSG00000276627,
TAT-AS1, VIM, ENSG00000227959, CHRM4, AC018553.1, ENSG00000227838, RNU6-1233P, AP003465.2, LOC101927727, PTGFR, TM6SF1, WTIP, POLE, HHIPL1, AL669970.2, CLIP2, PGAM1P6, ENSG00000226539, PAQR3, GALP, ENSG00000233081, ENSG00000259646, SEC31B, ENSG00000279271, ENSG00000213331,
IGF2R, ENSG00000255105, MACROD2-IT1, SLC25A13, PNPLA5, ENSG00000264914, RNU7-57P, AL137071.1, LINC01231, AC138761.1, ITPRID2, AC008840.1, ENSG00000228154, AC009035.1, CLDN10, AL049870.3, NKX6-3, ENSG00000270976, PRRX2, NOTO, ENSG00000272888, BMP3, WDR6, UPK2, TDRD3,
MTND4LP9, BTNL12P, LARS1, AC005920.1, ENSG00000280042, MAX, AL050327.1, ENSG00000250271, CDK14, HHIPL2, PALB2, ACADM, SYCP2, LINC03053, BCLAF1, ATP12A, GJA4, OR1I1, AC092435.3, LINC03025, CDC42EP1, LRIG2-DT, ENSG00000250293, UBE2QL1, TRPM5,
CFHR3, ENSG00000239559, ROCK1, FGF18, AC112907.3, NREP, DRC11L, ENSG00000226693, FUZ, ENSG00000226022, HOXB5, LINC02688, KIF7, AL049597.2, CPNE2, HBG2, HCG20, ARFGAP1, LINC00904, RNU6-166P, RTP2, ENSG00000256904, ENSG00000214646, CCDC148-AS1, SPPL2A,
LINC01821, HP1BP3, EDNRA, AL121790.1, ENSG00000261970, RPL13P, PAPOLB, ENSG00000228737, RAB27B, NEBL, SPATA32, FMNL1, KCNA6, MDFIC, AURKC, ENSG00000267642, ENSG00000263146, HOXA7, RAB11A, CYCSP5, ONECUT2, RASSF8-AS1, BTBD6, CRMP1, PAMR1,
ENSG00000261220, AL133387.1, UBE2O, H2BC9, MITD1, CERS3, GSG1, ENSG00000233891, LIPG, MIR5581, GMCL1P2, HDAC11-AS1, ENSG00000256852, ENSG00000248155, USP54, LRRC9, GLIPR2, ENSG00000259496, MISP3, ESAM-AS1, FAT2, SLC20A1, AC092138.2, ENSG00000279296, CTBP1,
ENSG00000258957, VEGFA, ARHGEF7, CAMK1G, AC128687.2, ARPP21, AF279873.3, LTO1, NBPF15, RN7SKP127, ZMYND10, ENSG00000242537, PREX1, SBSPON, CADPS, ENSG00000280103, FOXM1, ITPKA, AC004706.1, LINC01945, LINC01356, ZNF252P, POFUT3, AMZ1, RNF217-AS1,
MARCKS, ENSG00000270830, SEPHS1, RNVU1-7, EPS8L2, RNA5SP142, AC016717.1, ENSG00000254732, ALDH9A1, TRAJ58, MAP3K15, ENSG00000231906, PPP1R3E, ENSG00000279663, PTGER2, ARHGAP22, PNKD, ENSG00000270136, AC103681.2, CPOX, LINC02840, ITPKB, ZC3H12A, ENSG00000257319, LINC01107,
PRDM12, APP, AC127496.2, MYL11, TRIML2, COX20, HNF4A-AS1, RN7SL507P, HIRA, RN7SL620P, LZTFL1, UBAC2-AS1, MFSD2B, ITGA11, GABBR2, CREB5, THEMIS2, HPGD, AL161668.4, LINC02386, HAR1B, RIIAD1, MIAT, HSD17B12, ENSG00000229582,
DBX1, ENSG00000183514, AL160262.1, ENSG00000232504, EML1, GRHL3, SNX29P2, MGST1, MIR515-2, LOC105379311, FRG1-DT, SANBR, FOXD4L1, NSUN3, CCDC24, TENT2, LILRA4, LINC02619, SNORA77, DNAJC25, METTL6, FANCE, MSH6, RPS20P17, LRRC8C,
RNF139-DT, SLC25A45, MIR3126, MYO16, AC106892.1, DMPK, GADD45G, IFT46, ENSG00000227842, ADAM3B, MNAT1, MYH7B, DDX4, AL590438.1, ENSG00000225720, ATP8B4, CCDC74A, MIR4783, ENTPD1-AS1, SORBS2, LMNTD1, L3HYPDH, RANBP3, RPH3A, KLHL2,
PDC, POGLUT3, MYH14, TASOR2, NR1D2, NOD2, LCE2D, MTCO1P23, CIMIP4, MRPL30, FRMD3, AC110288.1, ENSG00000227015, TSG101, CNTNAP3B, RBPMS2, MIR548AZ, C1orf53, KCNS2, ZNF8-ERVK3-1, ENSG00000250600, ARHGDIA, AC116634.1, ENSG00000267227, ITPRIPL2,
TOMM6, CRYZL2P, RN7SKP154, ENSG00000250118, P3H2, RNU6-35P, SOX11, AL008718.2, NR1H5P, IGHA2, PILRA, CYS1, MCF2, ENSG00000270876, ENSG00000228485, SLCO5A1, MIR1243, TMEM33, AL357054.3, TOR2A, MIR7845, DOCK7, FIGNL1, ENSG00000255336, ACOT13,
CBR3, ENSG00000183169, LINC01623, ENSG00000237877, ENSG00000224806, ENSG00000225022, HK2-DT, CYP27A1, HSPBAP1, ZNF654, AC010511.1, ARID3B, NDUFB4P9, ENSG00000203497, ZDHHC21, INTS14, PASK, IGHV3-23, SULT6B1, ERBB2, SLC9A3-OT1, AGGF1, LINC01864, ENSG00000237848, A2M,
MRGPRX6P, SYNPO, ACTBL2, ZBTB1, PTPRE, NADSYN1, PARP14, KIAA1614, SLC12A9-AS1, TAF15, ACTG1P12, ENSG00000276530, SNORA25B, ENSG00000234699, DCAF12L2, ATF7IP, SRP14P5, FOXI3, TP53BP2, DESI2, UBE2J2, IGLV1-40, IL17RD, FSTL3, AP000439.3,
DYRK3-AS1, AC022098.2, PSD2, ACTG1P25, CBFA2T3, ZNF585B, GJD2-DT, PLEKHF2, RNU2-19P, CCDC42, AC012560.1, ZNF180, SLIT1, MCPH1-DT, ENSG00000239256, L2HGDH, CARHSP1-DT, IL7, AC107027.3, ENSG00000224358, STAT4, TMEM79, LINC00554, CCR12P, CSF2RA,
CXCL12, EMC3, GPR149, SDE2, SPIRE1, ENSG00000256748, AKAP1, STXBP2, ENSG00000218173, AHR, DNAH1, ABO, CATSPERZ, PHF7, RNU6-1145P, ENSG00000280032, MYEF2, PPM1H, FAM149A, NTN1, NCKIPSD, TET2, ENSG00000226186, MAPK10, TRAM2,
AC103563.2, ZBTB6, ENSG00000234571, EGFLAM-AS1, NFE2, RPS6KB1, MICAL3, ENSG00000220804, MTHFD2L, ENSG00000236643, CD52, CROCCP2, ENSG00000233491, LINC01339, PKN2, CAP2, TAF4, MARK2P14, CELSR3, RHOBTB3, PRELID1P7, TNFRSF13B, NCOR2, CHLSN, ARGFX,
TMEM74B, ENSG00000249212, SYNPR-AS1, TRAT1, JAGN1, SYT15, PCOLCE, TMEM161B-DT, GNB1, C21orf91, GPRC5C, CIB1, TMOD3, MTBP, PDZPH1P, ENSG00000268173, PNMA2, RN7SL399P, FGF12, PUS10, TEKT4, PRMT2, SDHC, BTNL9, ENSG00000256966,
ENSG00000236153, RNU6-731P, AL592494.2, EXOC6B, LINC01641, ARNT2-DT, KCNC1, DPM3, EGFL7, SLC26A5, AIFM2, DNAAF6, RAD21, ALDH1A2, ANO9, ENSG00000273885, ENSG00000225964, NOX5, PLIN1, SRSF7, SLC35F3, ENSG00000274915, PPIE, AC004817.3, MIR302CHG,
DENND5B, KIRREL2, INSIG1, RPL32P3, MRPS2, ASAP1, ENSG00000270084, COQ7, ACSL6-AS1, NEK5, RNU6-1168P, PHACTR3, SMIM30, MMP17, RNU6-1080P, LINC00347, SPATA2, PAG1, ENSG00000250634, TMEM50B, MIR203B, ENSG00000231070, WNT5A, PRDM14, AC018695.6,
LINC02674, ENSG00000231550, LOC105370455, LINC02909, NTN3, GOT1L1, CLCN4, MASP1, AC009305.1, ARB2A, MTND5P12, FASTKD3, AL096803.4, SLC67A1, ENSG00000239455, AP000282.1, FLG2, NEXN, GUCY1A1, AC010223.1, AC005034.3, SP110, CSGALNACT2-DT, ITGAL, KCNA10,
ENSG00000229385, RPS25P7, ENSG00000237053, NCK2, TSNAX, SORCS3, EMC1, AC073176.1, GTF2H5, PDE3A, ADCY10P1, WSCD2, MTATP6P29, DIO1, FAIM2, IPO11, PXMP4, AC005070.3, RTKN, C4orf36, KRT5, MIR4322, AL592309.2, RPL38, GATA6,
IGLV2-14, STK4, LINC02569, CTIF, SFTPD, ARFGEF1, DIP2A, HARBI1, RAB30, ENSG00000231031, ENSG00000215838, AC004063.1, AL357078.2, ACYP2, MACC1, PDIA6, ENSG00000225774, BCL11A, AC015468.3, LOC105373757, ENSG00000251391, C1orf87, APLNR, ENSG00000241529, SEMA4B,
AC027449.1, DNAJB1, GAPT, ENSG00000119812, SFXN5, LINC02256, MIR9-1HG, PNPLA1, ENSG00000235647, LOC105371757, SRRM4, PDE4C, ZNF703, CDC123, RNF138, UNC5A, LGR4-AS1, AL137027.1, COQ8B, PHYH, BANP, ENSG00000146147, AC006116.9, PALMD, ENSG00000225870,
PVALEF, ISCUP1, PSMA6, TESC, CCDC34, SACK1G, OPN3, KRTAP16-1, AC011995.1, XYLB, AL356580.1, RGS20, ENSG00000241456, ADAP1, IGSF23, ENSG00000272476, ENSG00000248921, ENSG00000226355, NME9, LINC02380, VSX2, DCUN1D5, KAZN, LOC124904434, STK10,
OGA, NOXO1, ENSG00000232696, TTLL7, ENSG00000224322, MRPL13, MIDEAS, WT1, GSK3B, AL035425.2, OXTR, ASNSP3, IMMTP1, SLC27A6, ENSG00000277444, PLCXD2, TCP1, RN7SKP152, MTCO2P34, GPS2P2, AC074044.1, DUSP2, LPGAT1, LINC01724, ENSG00000214659,
ARHGEF17, MIR5188, TM6SF2, ENSG00000231827, ENSG00000241573, LTBR, PHC2, LOHAN2, CASP9, AC006159.2, AC027335.1, NEFL, AL355073.1, ENSG00000267778, SALL2, ENSG00000279933, MFSD6, HEXB, CLCC1, TLX3, COPS5, MPPED1, SS18L2, ENSG00000279065, CKMT2-AS1,
ARID4B, CLN5, MYO1F, HSPB2, IGHV4-4, OPCML, NR3C2, ENSG00000231920, LOC100419775, ENSG00000249207, ENSG00000230355, EHMT2, NR4A3, PDCD6IP, AC136628.1, FGFRL1, PKNOX2, NOL4L, RNU1-32P, GAS1RR, AKAP19, ENSG00000223473, OSTM1-AS1, SLC29A3, ENSG00000279444,
PLCXD3, MTND4LP22, TMEM88, NASP, GPR87, SPRING1, AL023806.1, AL035701.1, ENSG00000277427, ENSG00000232202, KIT, ENSG00000259570, SLC44A1, AP003068.1, ENSG00000236200, AC025154.1, ENSG00000249673, MYT1L, RNF44, ARHGEF39, LOC102724700, AC068831.6, MOB3C, INAVA, ENSG00000227766,
AP003068.3, RRP1, MAPK13, ENSG00000275011, LOC124900589, ENSG00000204072, ENSG00000202216, DLX4, ARAP2, XXYLT1, LINC01360, RAPGEF6, HAPLN1, SLC75A1, MT-TE, ENSG00000259603, AC106798.1, ARHGEF10, CRY2, OIP5-AS1, ASAP3, ENSG00000237276, GSTP1, C12orf42-AS1, MS4A5,
HELZ, CEMIP, SNX30-DT, LCN10, SAMM50, DNM1P47, SMAD9, SEPSECS, OFD1P17, MORF4L2, CPED1, VWA8P1, LOC101928230, ENSG00000219549, ENSG00000279766, CPEB2, LMTK1, IGLV3-21, AL133245.1, SPA17, CACTIN-AS1, IGF2, TENT5C-DT, RNU7-96P, RPS7P14,
HECTD1, ENSG00000248635, ZNF469, TIAM2, ENSG00000118976, MAP3K3, LOC105376654, MIR1915, SNHG5, CMPK1, ENSG00000272679, ENSG00000179038, ENSG00000213069, ROR1-AS1, ZNF398, CH25H, IGLV11-55, ENSG00000277311, AL451042.1, ATP4A, TRIT1, LIPC-AS1, CASP10, AK8, SHISAL2B,
ENSG00000231251, MIR7978, AC008164.1, LMNTD2-AS1, AL354977.1, UBE2S, HVCN1, AC099066.1, MOGAT3, PIK3AP1, AMOTL2, RPL36P15, SLC4A8-AS1, SMG5, ENSG00000232467, AP001350.1, PFN1, AC004522.3, OBI1-AS1, ENSG00000254583, SLC15A4, ALCAM, GMEB2, SCG3, API5,
TMC6, LRRC55, ENSG00000176700, YWHAB, LUZP2, ENSG00000225264, ZFHX4, RILP, MIR596, C1QB, KIAA1755, ENSG00000249112, PLA2G7, GTF2IRD1, ADAM15, ABCC12, FOXD2-AS1, SLC16A9, ADAMTS7, MIR200A, AL357832.1, AC007881.2, SOX6, CNTNAP2, AC092490.2,
DDX59-AS1, ENSG00000268581, PRSS56, ENSG00000258881, RARA, ENSG00000214843, MMP16, ZNF888, ENSG00000256902, OSBPL10, AL713965.1, CHTOP, TNPO1, OR13C7, SEMA6D, FPR2, ANK1, ENSG00000277766, AC017053.1, NR2F6, PI4KB, DENND2C, MRPL42P3, CD53, BGLT3,
PSAP, IGF2BP2, AC090409.2, PSMA5, PLAG1, GEM, ENSG00000225938, CRYBA4, LINC00885, BRD9, CHST2, ANP32B, ENSG00000226200, ENSG00000229409, ENSG00000253945, MRPL24, PLEKHA7, RNF32, RNU4-2, PCDH1, PRRC1, COX5BP2, MIR4257, ZWILCH, TONSL,
IQSEC3, ENSG00000232722, LINC02587, RPAIN, KRT24, RFX1, KRTAP5-4, AC008937.1, ADAM17, AC010974.1, ESYT2, AC093607.1, ICMT, STMND1, NCAM2, ENSG00000226166, SLF1, RPS28P5, CD86, HTR5A-AS1, ANGPTL4, ENSG00000249764, RNA5SP121, ZNF780B, ENSG00000264488
